GNG5 (Homo sapiens): relations recorded in curated interaction databases

GNG5 interacts with ABCE1 (BioGRID) [PMID 25659154]; AGPS (BioGRID) [PMID 31536960]; AMOTL2 (IntAct/BioGRID) [PMID 25416956]; BCAR1 (BioGRID) [PMID 33001583]; C15orf48 (BioGRID) [PMID 31536960]; C1QL4 (IntAct/BioGRID) [PMID 28514442]; CANX (BioGRID) [PMID 35271311]; CARNMT1 (BioGRID) [PMID 33961781]; CD81 (IntAct/BioGRID) [PMID 30024968, 32900848]; COQ9 (BioGRID) [PMID 27499296]; COX7A2L (BioGRID) [PMID 31536960]; CYB5R1 (BioGRID) [PMID 31536960]; CYB5R3 (BioGRID) [PMID 31536960]; DUSP22 (IntAct/BioGRID) [PMID 28514442]; EPS15L1 (IntAct/BioGRID) [PMID 25416956]; FKBP8 (BioGRID) [PMID 35271311]; FSD1 (IntAct/BioGRID) [PMID 26186194, 28514442]; FYTTD1 (IntAct/BioGRID) [PMID 26186194, 28514442]; GNA11 (BioGRID) [PMID 33961781]; GNA13 (BioGRID) [PMID 33961781]; GNAI1 (IntAct/BioGRID) [PMID 26186194, 28514442, 33961781]; GNAI2 (IntAct/BioGRID) [PMID 26186194, 28514442, 33961781]; GNAI3 (IntAct/BioGRID) [PMID 26186194, 28514442, 33961781]; GNAQ (BioGRID) [PMID 33961781]; GNAS (IntAct/BioGRID) [PMID 26186194, 28514442, 33961781].
GNG5 interacts with GNB1 (IntAct/BioGRID/HPRD) [PMID 8636150, 12486123, 12782285, 19168127, 25416956, 33961781 and 1 more]; GNB2 (IntAct/BioGRID/HPRD) [PMID 8636150, 12486123, 19168127, 19376773, 28514442, 33961781]; GNB3 (BioGRID/HPRD) [PMID 8636150, 12486123, 19168127, 22940628, 33961781]; GNB4 (BioGRID/HPRD) [PMID 8636150, 12486123, 12782285, 33961781]; GNB5 (BioGRID/HPRD) [PMID 8636150, 33961781]; GNG10 (HPRD) [PMID 12486123]; GNG11 (HPRD) [PMID 12486123]; GNG12 (HPRD) [PMID 12486123]; GNG13 (HPRD) [PMID 12486123]; GNG2 (HPRD) [PMID 12486123]; GNG3 (HPRD) [PMID 12486123]; GNG4 (HPRD) [PMID 12486123]; GNG8 (HPRD) [PMID 12486123]; GNGT1 (HPRD) [PMID 12486123]; GNGT2 (HPRD) [PMID 12486123]; GOLGA2 (IntAct/BioGRID) [PMID 25416956]; GULP1 (BioGRID) [PMID 33961781]; HADHA (BioGRID) [PMID 31536960]; HADHB (BioGRID) [PMID 31536960]; HNF4A (BIND) [PMID 14988562]; IER3IP1 (IntAct/BioGRID) [PMID 28514442]; KRAS (BioGRID) [PMID 27684187]; KRT31 (IntAct/BioGRID) [PMID 25416956]; KRT40 (IntAct/BioGRID) [PMID 25416956]; MAPT (IntAct) [PMID 35063084].
GNG5 interacts with MDFI (IntAct/BioGRID) [PMID 25416956]; MGST1 (BioGRID) [PMID 31536960]; NDUFA3 (BioGRID) [PMID 31536960]; NDUFA8 (BioGRID) [PMID 31536960]; NFKBIA (IntAct/BioGRID) [PMID 26186194, 28514442]; NME2 (HPRD) [PMID 12486123]; NUPR1 (BioGRID) [PMID 32780723]; OCIAD2 (BioGRID) [PMID 31536960]; OGDH (BioGRID) [PMID 31536960]; PDCL (BioGRID) [PMID 33961781]; PHB2 (BioGRID) [PMID 31536960]; PMS1 (IntAct/BioGRID) [PMID 28514442]; PPP1R3C (IntAct/BioGRID) [PMID 26186194, 28514442]; PRDX3 (BioGRID) [PMID 31536960]; PREB (BioGRID) [PMID 31536960]; PRKAG3 (BioGRID) [PMID 31900314]; PTGES2 (BioGRID) [PMID 31536960]; RAB11A (BioGRID) [PMID 35271311]; RAB1A (BioGRID) [PMID 31536960]; RAB7A (BioGRID) [PMID 31536960]; S1PR1 (IntAct/BioGRID) [PMID 28514442]; SCCPDH (BioGRID) [PMID 31536960]; SEC61B (BioGRID) [PMID 35271311]; SERP2 (BioGRID) [PMID 33961781]; SLC16A1 (BioGRID) [PMID 35271311].
GNG5 interacts with SLC25A20 (BioGRID) [PMID 31536960]; SLC25A3 (BioGRID) [PMID 31536960]; SLC25A41 (IntAct/BioGRID) [PMID 26186194, 28514442, 33961781]; SLC6A5 (IntAct/BioGRID) [PMID 28514442]; SPRED2 (IntAct/BioGRID) [PMID 28514442, 33961781]; TMED10 (BioGRID) [PMID 35271311]; TRAF1 (IntAct/BioGRID) [PMID 25416956]; TUBA1B (HPRD) [PMID 12486123]; UXS1 (BioGRID) [PMID 33961781]; VAPA (BioGRID) [PMID 35271311]; VAPB (BioGRID) [PMID 35271311]; VDAC3 (BioGRID) [PMID 31536960]; ZRANB1 (BioGRID) [PMID 35944360].
GNG5 is in a complex with GNAI1 (CORUM) [PMID 25733868]; GNAS (CORUM) [PMID 25733868]; GNB1 (CORUM) [PMID 25733868]; GNB2 (CORUM) [PMID 25733868]; GNB3 (CORUM) [PMID 25733868]; GNB4 (CORUM) [PMID 25733868]; GNB5 (CORUM) [PMID 25733868].